Organism: Drosophila melanogaster
Source: FlyEnrichr library Anatomy GeneRIF Predicted zscore
Set type: genes predicted for the term from their co-expression with genes already linked to it

Genes (14):
cac, CanA1, crb, EcR, ed, hbs, hth, nompC, oc, pasha, rn, sdk, serp, sli

Gene list: prepupa
